BICR10
Homo sapiens, Harmonizome dataset COSMIC Cell Line Gene Mutation Profiles

cell line derived from oral cavity (Klijn et al., Nat. Biotechnol., 2015)

Set type: cell line
Association: gene-cell line associations by mutation of gene in cell line
Measurement: gene mutation by data aggregation

Genes (338):
ABCA1, ABCB1, ABCC4, ABI3BP, ACACA, ACAN, ACAP3, ADGRV1, ADH4, ADORA3, AGRN, AHDC1, AHSA2P, AKR1C8, AMDHD2, ANK2, ANK3, ANKRD6, AP5Z1, APBA2, APBB3, ARFGAP1, ARHGAP45, ARHGEF11, ATF5,
ATP10B, ATP2B4, ATP4A, ATP8B3, AUTS2, B3GALNT2, BAIAP2L1, BCLAF1, CA12, CABIN1, CACNA1E, CAPN3, CARD8, CARMIL1, CATSPERG, CATSPERT, CBLB, CBX2, CBX4, CCDC152, CCN5, CDC20B, CDH23, CDK5RAP2, CELSR1,
CEMIP, CEMIP2, CEP295, CEP72, CHD3, CHD4, CHD8, CHST5, CIB3, CIT, CLCN7, CLPTM1L, CNN1, CNTNAP5, COASY, COL5A2, COL7A1, CPAMD8, CPT1C, CTDSPL2, CUZD1, CYP2A6, DHX15, DHX35, DHX38,
DHX8, DNAH10, DNAH14, DNAH7, DNAJC11, DNAJC21, DNAJC8, DPYD, DSG3, DSPP, DST, DYSF, ECHDC1, EIF2S2, ELOA, EML6, EOMES, ETV3, EVI2B, FAM187A, FAM204A, FBL, FCAR, FCGBP, FHL1,
FLNA, FOXJ3, FOXK1, FRAS1, FRMD4A, FRMPD1, FUT8, FUZ, GAK, GALNT3, GANAB, GAS2L2, GDPD4, GLI2, GOLGA2, GPR156, GPR179, GTF2IRD2B, GTF3C2, H3C13, HBS1L, HCCS, HEATR6, HECTD3, HES2,
HIPK1, HLA-B, HLA-C, HMX2, HOXD1, HYDIN, IGSF3, IKZF1, IL6ST, INSL5, ISLR2, ITGB2, KALRN, KATNIP, KCNC4, KCNQ3, KEAP1, KIAA0586, KIF18B, KIF20B, KLK10, KMT2C, KRT25, KRT38, KRT5,
LAMA5, LAMC3, LILRA4, LILRB1, LILRB5, LIPN, LPIN3, LRIT1, LRRC27, LRRN1, MAST1, MEGF10, MEI1, MEP1A, MMUT, MON2, MPG, MPL, MRC2, MRPL27, MTMR3, MUC1, MYH13, NAB1, NECTIN2,
NIBAN1, NIN, NLRC5, NOC4L, NOP14, NOXRED1, NPHP4, NRAP, NSD1, NUP210L, NUP88, NWD1, OIT3, OPLAH, OR2L13, OR4A16, OR4S2, OR51H1, OR51L1, ORC1, OTOG, PAK2, PAM, PARD3, PARVA,
PCDH1, PCDHA11, PCDHB18P, PCDHGB4, PCNX2, PDE3B, PDZD8, PELI1, PFDN5, PGAM4, PHLDB1, PI16, PIK3CA, PIPOX, PLA2G4E, PLIN5, PLPPR4, PMFBP1, PMPCA, PNPLA7, POLR1A, POU5F1B, PPAN, PPAN-P2RY11, PPP1R3A,
PPP2R3A, PRKCE, PRKDC, PRKN, PTPRS, RANBP2, RAPGEF5, RBAK, RBBP6, RBPMS, RGS14, RGS16, RNF111, RNF166, RNF19A, RNMT, RSPH14, RUNDC1, RYR2, SALL1, SAMD14, SCARB1, SDR42E1, SEC14L4, SENP2,
SETD5, SH3TC1, SIRPG, SLC17A7, SLC1A2, SLC22A12, SLC25A25, SLC38A10, SLC6A16, SLC9C2, SMARCAD1, SMG1, SMG7, SOX30, SOX5, SP2, SPACA1, SPANXC, SPNS1, SPNS3, SREBF1, STARD9, STON2, STRADB, STRN3,
STT3A, SUFU, SYNE1, SYNPO2, TBC1D31, TBX4, TCP10L, TENT5B, TFAP2D, TFDP1, TFR2, THRAP3, TMEM116, TMEM215, TMEM45A, TMPRSS2, TMPRSS6, TMTC2, TNFRSF11B, TNKS, TNS3, TP53INP1, TP73, TPCN2, TRPV6,
TRRAP, TTC8, TTLL10, TTLL11, TTLL4, TTN, TXNDC5, USP38, USP42, USP6, VN1R1, VPS53, VWA8, WDFY3, WDR17, WDR90, WFS1, WTAP, WWOX, XKR7, XPO6, ZC3H6, ZFHX3, ZFP1, ZMIZ1,
ZMYM5, ZNF155, ZNF185, ZNF233, ZNF420, ZNF517, ZNF518A, ZNF532, ZNF605, ZNF606, ZNF683, ZSCAN29, ZSCAN5C
